GO term: induction of synaptic vesicle exocytosis by positive regulation of presynaptic cytosolic calcium ion concentration
Species: Mus musculus
Database: Gene Ontology annotations
Description: The induction of synaptic vesicle release by any process that leads to a rise in intracellular calcium ion concentration at the presynapse. This is the first step in synaptic transmission.
Identifier: GO:0099703
Parent terms: is a presynaptic modulation of chemical synaptic transmission; is a positive regulation of presynaptic cytosolic calcium concentration; is a positive regulation of synaptic vesicle exocytosis; part of chemical synaptic transmission
Aspect: biological process
Evidence codes: IEA electronic annotation

Genes annotated directly (1):
- Cacna1d (calcium channel, voltage-dependent, L type, alpha 1D subunit): involved in, IEA
